cellular response to interferon-beta
Gallus gallus, Gene Ontology annotations

Any process that results in a change in state or activity of a cell (in terms of movement, secretion, enzyme production, gene expression, etc.) as a result of an interferon-beta stimulus. Interferon-beta is a type I interferon.

Identifier: GO:0035458
Synonyms: cellular response to fiblaferon; cellular response to fibroblast interferon
Parent terms: is a response to interferon-beta; is a cellular response to cytokine stimulus
Aspect: biological process
Evidence codes: IEA electronic annotation

Genes annotated directly: involved in, IEA (9):
- CDC34 (cell division cycle 34, ubiqiutin conjugating enzyme)
- CALM1 (calmodulin 1)
- UBE2K (ubiquitin conjugating enzyme E2 K)
- IFNAR1 (interferon alpha and beta receptor subunit 1)
- PNPT1 (polyribonucleotide nucleotidyltransferase 1)
- STAT1 (signal transducer and activator of transcription 1)
- UBE2G2 (ubiquitin conjugating enzyme E2 G2)
- HTRA2 (HtrA serine peptidase 2)
- IRF1 (interferon regulatory factor 1)
